Organism: Danio rerio
Source: FishEnrichr library GO Biological Process 2018
Set type: genes annotated to a Gene Ontology biological process

Genes (11):
atp6v0a1a, atp6v0a1b, atp6v0a2a, atp6v0a2b, atp6v0d1, clcn3, dmxl2, si:ch73-173p19, si:ch73-390b10, tcirg1a, tcirg1b

Gene list: intracellular pH reduction (GO:0051452)
